# mating-type factor pheromone receptor activity

Organism: Aspergillus nidulans FGSC A4
Source: Gene Ontology annotations
Aspect: molecular function
Evidence codes: IBA biological aspect of ancestor; IEA electronic annotation; ISO sequence orthology

Combining with a mating-type factor pheromone to initiate a change in cell activity.

Genes annotated directly (2):
- preA (protein preA): enables, IBA; IEA; ISO PMID:12949156
- preB (alpha-factor pheromone receptor STE2): enables, IBA; IEA

Identifier: GO:0004932
Parent terms: is a G protein-coupled peptide receptor activity; is a pheromone receptor activity
